Gene list: human lung microvascular endothelial cell
Species: Homo sapiens
Database: Harmonizome dataset TISSUES Text-mining Tissue Protein Expression Evidence Scores
Set type: tissue
Association: protein-tissue associations from automated text-mining of biomedical literature
Measurement: association by text-mining

Genes (85):
- ICAM1 (intercellular adhesion molecule 1)
- BDKRB1 (bradykinin receptor B1)
- NOX3 (NADPH oxidase 3)
- CDH5 (cadherin 5)
- AMOTL1 (angiomotin like 1)
- CPM (carboxypeptidase M)
- NOX4 (NADPH oxidase 4)
- TNFAIP8 (TNF alpha induced protein 8)
- SELE (selectin E)
- VCAM1 (vascular cell adhesion molecule 1)
- NOX1 (NADPH oxidase 1)
- NOS3 (nitric oxide synthase 3)
- HABP2 (hyaluronan binding protein 2)
- GPR4 (G protein-coupled receptor 4)
- STXBP3 (syntaxin binding protein 3)
- ANGPTL4 (angiopoietin like 4)
- CPD (carboxypeptidase D)
- PLEC (plectin)
- CXCL10 (C-X-C motif chemokine ligand 10)
- TNF (tumor necrosis factor)
- IL1B (interleukin 1 beta)
- ROBO4 (roundabout guidance receptor 4)
- GPR55 (G protein-coupled receptor 55)
- MBTPS1 (membrane bound transcription factor peptidase, site 1)
- NOX5 (NADPH oxidase 5)
- BHLHE22 (basic helix-loop-helix family member e22)
- CTTN (cortactin)
- SPTAN1 (spectrin alpha, non-erythrocytic 1)
- RAC3 (Rac family small GTPase 3)
- RAC1 (Rac family small GTPase 1)
- STX3 (syntaxin 3)
- EGLN3 (egl-9 family hypoxia inducible factor 3)
- ADM2 (adrenomedullin 2)
- CXCL8 (C-X-C motif chemokine ligand 8)
- AKT1 (AKT serine/threonine kinase 1)
- CAV1 (caveolin 1)
- SPHK2 (sphingosine kinase 2)
- HSP90AA1 (heat shock protein 90 alpha family class A member 1)
- STX4 (syntaxin 4)
- KNG1 (kininogen 1)
- CLEC4M (C-type lectin domain family 4 member M)
- MAPKAPK2 (MAPK activated protein kinase 2)
- DUSP6 (dual specificity phosphatase 6)
- GHRHR (growth hormone releasing hormone receptor)
- P2RY6 (pyrimidinergic receptor P2Y6)
- SGPL1 (sphingosine-1-phosphate lyase 1)
- ESAM (endothelial cell adhesion molecule)
- TXNRD1 (thioredoxin reductase 1)
- TJP2 (tight junction protein 2)
- ARRB2 (arrestin beta 2)
- MAP3K5 (mitogen-activated protein kinase kinase kinase 5)
- PRTN3 (proteinase 3)
- DNM1 (dynamin 1)
- PPP1R14A (protein phosphatase 1 regulatory inhibitor subunit 14A)
- FLT1 (fms related receptor tyrosine kinase 1)
- BDKRB2 (bradykinin receptor B2)
- IKBKG (inhibitor of nuclear factor kappa B kinase regulatory subunit gamma)
- ARHGEF12 (Rho guanine nucleotide exchange factor 12)
- VWF (von Willebrand factor)
- SRC (SRC proto-oncogene, non-receptor tyrosine kinase)
- CXCR3 (C-X-C motif chemokine receptor 3)
- CXCL5 (C-X-C motif chemokine ligand 5)
- CALCRL (calcitonin receptor like receptor)
- TXN (thioredoxin)
- TJP1 (tight junction protein 1)
- STIM1 (stromal interaction molecule 1)
- VEGFA (vascular endothelial growth factor A)
- TWIST1 (twist family bHLH transcription factor 1)
- SELP (selectin P)
- ARRB1 (arrestin beta 1)
- CTNND1 (catenin delta 1)
- MET (MET proto-oncogene, receptor tyrosine kinase)
- MAEA (macrophage erythroblast attacher, E3 ubiquitin ligase)
- JUP (junction plakoglobin)
- ADORA2A (adenosine A2a receptor)
- AVPR2 (arginine vasopressin receptor 2)
- IRF7 (interferon regulatory factor 7)
- JUN (Jun proto-oncogene, AP-1 transcription factor subunit)
- DECR1 (2,4-dienoyl-CoA reductase 1)
- SPHK1 (sphingosine kinase 1)
- MTOR (mechanistic target of rapamycin kinase)
- BMPR2 (bone morphogenetic protein receptor type 2)
- ITGA4 (integrin subunit alpha 4)
- HBA1 (hemoglobin subunit alpha 1)
- MDK (midkine)
